Transcription factor: ZNF705A (zinc finger protein 705A)
Species: Homo sapiens
Database: ChEA3 tissue library, cervix
Content: genes co-expressed with the factor in samples of this tissue

Co-expressed genes (300):
TRBV27, DEFB109B, FXYD6-FXYD2, UGT2A3, RP11-433C9.3, DEFB109A, MRPL42P4, PTP4A1P6, UBE2Q2P6, UBE2Q2P11, PPP1R2P2, CTD-2285G11.1, MGAM2, ACSM5P1, NUS1P2, MYCN, REG3A, CSPG4P5, DLGAP2, IGKJ1, OR2A1, MUC22, BMS1P21, RP11-522B15.6, ACR,
ANTXRLP1, ZNF727, CADM3, TMEM238L, AC023908.1, H3P4, CLDN34, PRSS2, RP11-481L19.3, RSU1P3, RP11-885B4.2, AC096579.13, RP11-65B7.2, RP11-113C12.4, DEFB109D, RP11-73B2.6, SHISA6, RP11-508N22.9, CTD-2547E10.6, NTF3, GPR79P, RP11-741G21.1, RP11-15B24.3, RP11-403I13.9, IGKJ2,
RP11-303G3.6, PRSS51, PGAM2, RP5-937E21.8, IGKJ4, TRGV1, IDSP1, SIGLEC6, CDX1, RP11-119J18.1, LDC1P, AC005779.2, RP11-382B18.5, H3-7, RP11-141C7.2, OR5BT1P, AL365273.1, INHCAP, ANKRD62P1, AC004381.8, CEACAM20, RFLNA, AC016582.2, RNF186, FAM3D,
RP11-182J1.14, RP1-131F15.2, HMGN2P15, AC055876.1, GUCY2C, PPP1R2P1, AC007875.2, RP11-574E24.3, TRIM26BP, RP11-369J21.13, TDH, RP11-404P21.9, ADH1C, ACSM5, PFN1P4, GPAA1P1, RP11-206L10.8, GCSHP3, MRPL35P3, CDR1, PNOC, RP11-166N6.3, KRTDAP, SPDYE18, CFAP47,
GLUD1P6, OR52V1P, RP11-96C23.11, GOLGA8M, GLUD1P2, ACSM1, AC090958.5, RP13-210D15.4, CYP4F24P, TRGV2, RP11-100G15.10, OR7E101P, RAB44, ADAM20P1, OR5BK1P, CTD-2313N18.7, FXYD2, CCDC179, RP11-98L12.2, SMIM10L2A, RP11-343C2.7, RP11-236F9.2, FAM90A2P, CCDC196, PFN1P3,
SAA2-SAA4, RP11-403I13.4, PGBD4P3, PPP1R2B, CYP2G1P, ACOT6, HMGN2P38, ADH1A, LINC02572, AC131097.4, TSPEAR, RP11-266K4.1, SYT14P1, RP11-844P9.2, FAM90A12, PKHD1L1, UBE2Q2P16, RP11-481L19.2, MIPEPP3, DPYS, CFAP99, PAH, CYP4F25P, RP11-402G3.5, RP11-301M17.1,
AC130709.1, DSG1, CRNN, NRXN1, RP11-690I21.3, KRT1, RP11-1036E20.7, CTD-2104P17.1, FAM187B2P, PFN1P8, HCG22, PFN1P10, ADAD2, RP11-340E6.1, PLAC9, RP11-307N16.6, RP13-210D15.9, BP-2171C21.2, SPINK7, RP11-23J9.7, RP13-33H18.1, XKR7, ZNF729, PARP4P3, TTC36,
RTL1, RP11-81A22.5, FAM238A, SFTA2, MTTP, WEE2, SNX18P26, NKX6-2, RP11-505K9.4, RP11-262H14.11, RP11-211N8.3, TBC1D26, CA3, TAS2R12P, LCE3D, STAB2, ERLEC1P1, UGT2B7, OR52H2P, KRT18P60, ABCB1, RP11-613H2.1, OR5AH1P, CRHBP, RP11-84A14.6,
LAMP5, GXYLT1P4, RP1-172N19.1, AKAP17BP, ACSM4, MUC3A, AC144568.4, MBL3P, GRIFIN, RP11-123K3.4, HMGN2P35, IFITM4P, RP11-402G3.3, SSPOP, ADAMTS19, FMO2, FAM86FP, TEX26, CTD-2666L21.1, AP002884.2, GS1-259H13.13, RBBP4P2, SCGB2A2, RP11-1223D19.1, ERICH6,
PFN1P6, SMURF2P1, RP11-672F9.1, SIGLEC17P, OR5BA1P, MUCL3, MYBPC1, RP11-553K23.2, RPL23AP51, PRAC2, LINC02881, PDZK1P1, FAM90A1, TSSK1B, HMGN2P27, RNY4P13, RP4-809F18.1, CH17-385C13.2, RPL13P6, KCNK4, PDE4DIPP4, SLC6A21P, ANKFN1, RP11-231C14.6, OR6F1,
CAPN3, SRD5A2, MS4A15, CTC-250P20.2, RP11-478C6.2, RP11-848G14.2, ITLN2, OR2A4, RP11-74M13.5, RPS3AP34, KRTAP5-2, FAM91A3P, AC213203.1, ARSL, TUBA3D, RP11-472I20.5, YWHAEP7, FIGNL2, RP11-848P1.9, RP11-403P17.5, KCNJ10, REP15, TMC3, PLGLB2, FOXD3,
AF011889.5, RP11-1223D19.2, ENPP7P3, GLUD2, TMEM191B, BMS1P7, HSFY2, IQUB, RPSAP41, EVX1, RIMBP2, RPL13, KIF28P, THBS4, RP11-343C2.9, KRT2, ALDH3B2, ADGRF5, RP13-228J13.10, SMIM10L2B, CH17-13I23.3, RP6-24A23.6, RAB40AL, AC018735.1, IGHE
